CPM (Homo sapiens): relations recorded in curated interaction databases

CPM interacts with ACTB (IntAct/BioGRID) [PMID 26496610]; AHDC1 (BioGRID) [PMID 33961781]; ANLN (IntAct/BioGRID) [PMID 26496610, 31586073]; ATP6AP2 (IntAct/BioGRID) [PMID 26496610, 33961781]; C1orf35 (BioGRID) [PMID 33961781]; CAPZA2 (IntAct/BioGRID) [PMID 26496610]; CBX6 (BioGRID) [PMID 33961781]; CCR1 (BioGRID) [PMID 33961781]; DBN1 (IntAct/BioGRID) [PMID 26496610]; DCPS (BioGRID) [PMID 29478914]; EGF (HPRD) [PMID 7615511]; ELAVL1 (BioGRID) [PMID 19322201]; FLNA (IntAct/BioGRID) [PMID 26496610]; FTH1 (IntAct/BioGRID) [PMID 28514442]; GAK (IntAct/BioGRID) [PMID 26496610]; GOLT1B (IntAct/BioGRID) [PMID 26496610]; GTPBP3 (IntAct/BioGRID) [PMID 28514442, 33961781]; HBA1 (HPRD) [PMID 8635221]; HBA2 (HPRD) [PMID 8635221]; HDAC6 (BioGRID) [PMID 35676659]; HSP90AB4P (BioGRID) [PMID 33961781]; IFNA4 (BioGRID) [PMID 33961781]; KIF14 (BioGRID) [PMID 31586073]; KIF20A (BioGRID) [PMID 31586073]; KIF23 (BioGRID) [PMID 31586073].
CPM interacts with LIMA1 (IntAct/BioGRID) [PMID 26496610]; MAPRE1 (IntAct/BioGRID) [PMID 26496610]; MYH9 (IntAct/BioGRID) [PMID 26496610]; MYO19 (IntAct/BioGRID) [PMID 26496610]; PDLIM7 (IntAct/BioGRID) [PMID 26496610]; PPP1CC (IntAct/BioGRID) [PMID 26496610]; RAB7A (IntAct/BioGRID) [PMID 26496610]; RAF1 (BioGRID) [PMID 36244648]; SERPINA10 (BioGRID) [PMID 33961781]; SIK2 (BioGRID) [PMID 33947818]; SPSB4 (BioGRID) [PMID 33961781]; STX17 (BioGRID) [PMID 33961781]; SYNPO (IntAct/BioGRID) [PMID 26496610]; TBC1D22B (IntAct/BioGRID) [PMID 28514442]; TEX101 (IntAct/BioGRID) [PMID 30097533]; ULBP1 (IntAct/BioGRID) [PMID 28514442, 33961781]; ZSCAN12 (IntAct/BioGRID) [PMID 28514442, 33961781].